# Shigella Infections

Organism: Homo sapiens
Source: Enrichr library DisGeNET
Set type: genes associated with a disease
Resource: https://www.disgenet.org

Genes (65):
- ACTR2 (actin related protein 2)
- AICDA (activation induced cytidine deaminase)
- AIRE (autoimmune regulator)
- ANGPTL2 (angiopoietin like 2)
- ASZ1 (ankyrin repeat, SAM and basic leucine zipper domain containing 1)
- CALCOCO2 (calcium binding and coiled-coil domain 2)
- CAMP (cathelicidin antimicrobial peptide)
- CASP4 (caspase 4)
- CBLL2 (Cbl proto-oncogene like 2)
- CCNB1 (cyclin B1)
- CDC42 (cell division cycle 42)
- CXCL2 (C-X-C motif chemokine ligand 2)
- DCTN4 (dynactin subunit 4)
- DEFB1 (defensin beta 1)
- DHFR (dihydrofolate reductase)
- EMP1 (epithelial membrane protein 1)
- EZR (ezrin)
- GLI2 (GLI family zinc finger 2)
- GORASP1 (golgi reassembly stacking protein 1)
- GTF2H1 (general transcription factor IIH subunit 1)
- IFNG (interferon gamma)
- IKBKG (inhibitor of nuclear factor kappa B kinase regulatory subunit gamma)
- IL10 (interleukin 10)
- IL6 (interleukin 6)
- KHDRBS1 (KH RNA binding domain containing, signal transduction associated 1)
- LTB (lymphotoxin beta)
- MAD2L2 (mitotic arrest deficient 2 like 2)
- MPO (myeloperoxidase)
- MSN (moesin)
- MUL1 (mitochondrial E3 ubiquitin protein ligase 1)
- MYO9B (myosin IXB)
- NFKB1 (nuclear factor kappa B subunit 1)
- NLRC4 (NLR family CARD domain containing 4)
- NOD1 (nucleotide binding oligomerization domain containing 1)
- NOS2 (nitric oxide synthase 2)
- NUP62 (nucleoporin 62)
- PCBD2 (pterin-4 alpha-carbinolamine dehydratase 2)
- PMPCA (peptidase, mitochondrial processing subunit alpha)
- PRKCZ (protein kinase C zeta)
- PRKN (parkin RBR E3 ubiquitin protein ligase)
- PTGS2 (prostaglandin-endoperoxide synthase 2)
- QTRT1 (queuine tRNA-ribosyltransferase catalytic subunit 1)
- RAC1 (Rac family small GTPase 1)
- RDX (radixin)
- RELA (RELA proto-oncogene, NF-kB subunit)
- SETD1A (SET domain containing 1A, histone lysine methyltransferase)
- SETD1B (SET domain containing 1B, histone lysine methyltransferase)
- SFTPA1 (surfactant protein A1)
- SQSTM1 (sequestosome 1)
- ST8SIA2 (ST8 alpha-N-acetyl-neuraminide alpha-2,8-sialyltransferase 2)
- STX1A (syntaxin 1A)
- STX2 (syntaxin 2)
- SUMF2 (sulfatase modifying factor 2)
- SUMO2 (small ubiquitin like modifier 2)
- SUMO3 (small ubiquitin like modifier 3)
- SYT1 (synaptotagmin 1)
- TLR2 (toll like receptor 2)
- TNF (tumor necrosis factor)
- UBE2N (ubiquitin conjugating enzyme E2 N)
- USP14 (ubiquitin specific peptidase 14)
- VCL (vinculin)
- WASL (WASP like actin nucleation promoting factor)
- WDR26 (WD repeat domain 26)
- WIPF1 (WAS/WASL interacting protein family member 1)
- WNK1 (WNK lysine deficient protein kinase 1)
